# BAZ2B (bromodomain adjacent to zinc finger domain 2B)

Organism: Homo sapiens
Source: ChEA3 tissue library, cervix
Content: genes co-expressed with the factor in samples of this tissue

Co-expressed genes (300):
ENTPD1, ZEB2, NMNAT1, GPR65, MAN1C1, CXCL14, TIAM2, MYO9A, FRRS1L, ZNF267, ZNF273, ZNF708, ANXA4, PLBD1, ELMO1, LILRA6, IRAG2, RRN3P1, TRIM13, IRAK3, PLEKHO1, FAM204A, TRAC, SIGLEC10, P2RX7,
C9orf72, NHSL2, MPEG1, CD48, ARHGAP15, APBB1IP, TMEM35B, TLR2, Z97634.3, TTC7B, ZNF662, ZNF788P, ZNF793, HSD17B11, CATIP, CLEC2D, USP8, ANKRD12, LAP3, ADCY2, RRN3P3, ZNG1E, RAMAC, EVI2A, GLB1L3,
TET2, SCAPER, IGSF6, NTRK3, FCGRT, ARAP2, CYLD, APOBEC3G, ANKRD44, PKD2L2, TYROBP, NAIP, LY96, ZNF626, KCNJ2, SMIM26, ASAH1, TMSB4XP4, LCP1, DPH3, PTPRC, RASGRP1, ITGAX, DISC1, P2RX4,
ZNF385C, JMJD1C, HCLS1, SLC9A4, AIF1, SNAP23, ST3GAL6, SYNE4, FCGR2B, CHN2, TANK, SLC8A1, ZNF382, PECAM1, ZNF665, SDCCAG8, GK, RP11-705C15.2, HAMP, CD53, LAMTOR3, PNPLA8, TNFRSF1B, FERMT3, SPN,
ZNF345, RASGRP3, CPQ, LILRB2, CASP1, ALOX5AP, DISP2, ATAD3C, PILRA, CFAP92, TLE4, RASSF2, BMPR1B, LYST, MED4, USP15, RP11-382D8.5, QTMAN, ZNF43, ITSN2, CTSS, KMT2E, AQP9, PTPRE, TPTE2P2,
ARHGDIB, GEMIN6, SIGLEC14, ST8SIA4, AK9, GMFG, CLEC7A, CYTIP, NEUROD2, CD28, FCAR, PLEK, HMGN2P46, LILRB5, SENP7, CCDC90B, RIT1, GLRX, LCP2, LYZ, LILRA2, LILRA5, ZNG1B, FCER1G, DDX25,
LASP1NB, ZNF429, ZPR1, BST1, RP11-346I3.2, EPC1, SLC7A7, CLEC4E, SRARP, RASGEF1B, SP140, ITIH5, ZNF766, SLC38A6, RNF13, TREM1, SERPINA1, ZNF713, PLEKHA3, AC090498.1, SELENOK, GBP2, FCHO2, FPR3, THEMIS2,
ICA1, ZNF490, CD96, ZFYVE16, CALCRL, DUSP19, RPL3P4, ZNF599, PIK3AP1, MEFV, ARHGAP25, CYBB, HLA-DMA, ZNF529, LIMS1, GPR84, ART4, SERPINB9, RP11-466F5.6, CTB-63M22.1, CYRIA, AMZ2P1, ADAM28, CADM1, HACD4,
ITK, TMEM50B, KLRB1, ETFBKMT, NCF2, FPR1, EVI2B, RGS2, SPIB, C2orf81, FNIP2, IFNGR1, FCGR1A, ARFGAP3, CREBRF, FCGR3A, MAGI2, SINHCAFP3, CD86, SDCBP, CD163, FBXO27, SPATA17, HLA-DPA1, COMMD6,
MS4A6A, ADGRE3, BTBD19, CNOT2, CD3D, CCNH, LARP7, IFNG, CD58, NR1I3, RP11-139K1.2, FBXO6, MAFF, ATG3, KLHL6, ZNF701, SLC9A9, GNG2, CLEC2B, AL592183.1, TLR4, SLC16A10, SIGLEC15, HRH2, MMP12,
ZNF880, ARID4B, SNX20, ITGB2, COXFA4L3, ZNF438, NFKBID, ZNF383, APOBEC3D, HLA-F, ARSD, OFD1, COX16, SIGLEC11, RP5-859M6.1, HCST, ALPK1, SHOC2, CR1, MRPS18C, CLEC4D, NEDD4L, TRIM22, RP11-1046B16.1, CSF1R,
CSTA, MARCHF1, HAVCR2, ANKRD62, B2M, CD300E, TMEM130, HOATZ, IL2RG, FAM161B, UBE2W, RNASE6, DOCK10, RPS4XP16, IL2RA, CKLF-CMTM1, PLAUR, GCA, RGS18, AC073055.2, CLEC5A, RASGRP4, LCMT2, RP11-745O10.4, GPR183
